regulation of sperm capacitation
Homo sapiens, Gene Ontology annotations

Any process that modulates the frequency, rate or extent of sperm capacitation.

Identifier: GO:1902490
Parent terms: is a regulation of multicellular organismal process; is a regulation of cell maturation; is a regulation of reproductive process
Regulates: regulates sperm capacitation
Child terms with annotated genes: negative regulation of sperm capacitation (1); positive regulation of sperm capacitation (2)
Aspect: biological process
Evidence codes: IBA biological aspect of ancestor; ISS sequence or structural similarity

Genes annotated directly (3):
- TCP11 (t-complex 11): involved in, ISS; IBA
- TCP11X1 (t-complex 11 family, X-linked 1): involved in, IBA
- TCP11X2 (t-complex 11 family, X-linked 2): involved in, IBA

Further genes annotated to more specific terms (3):
ADAM7, TMPRSS12, PAEP
